# TG(22:5(4Z,7Z,10Z,13Z,16Z)/18:3(9Z,12Z,15Z)/22:5(4Z,7Z,10Z,13Z,16Z))

Organism: Homo sapiens
Source: Harmonizome dataset HMDB Metabolites of Enzymes
Set type: metabolite
Association: protein-metabolite associations by manual literature curation
Measurement: association by literature curation

Genes (34):
- PNLIP (pancreatic lipase)
- CEL (carboxyl ester lipase)
- MOGAT2 (monoacylglycerol O-acyltransferase 2)
- LIPF (lipase F, gastric type)
- APOE (apolipoprotein E)
- LIPC (lipase C, hepatic type)
- DGAT2 (diacylglycerol O-acyltransferase 2)
- PLB1 (phospholipase B1)
- PNPLA3 (patatin like domain 3, 1-acylglycerol-3-phosphate O-acyltransferase)
- MOGAT3 (monoacylglycerol O-acyltransferase 3)
- CPT2 (carnitine palmitoyltransferase 2)
- APOB (apolipoprotein B)
- LIPE (lipase E, hormone sensitive type)
- APOC3 (apolipoprotein C3)
- DGAT1 (diacylglycerol O-acyltransferase 1)
- SLC27A1 (solute carrier family 27 member 1)
- LIPA (lipase A, lysosomal acid type)
- MOGAT1 (monoacylglycerol O-acyltransferase 1)
- APOA4 (apolipoprotein A4)
- CETP (cholesteryl ester transfer protein)
- MGLL (monoglyceride lipase)
- P4HB (prolyl 4-hydroxylase subunit beta)
- PNPLA4 (patatin like domain 4, phospholipase and triacylglycerol lipase)
- CPT1A (carnitine palmitoyltransferase 1A)
- LIPG (lipase G, endothelial type)
- PNLIPRP2 (pancreatic lipase related protein 2 (gene/pseudogene))
- CES1 (carboxylesterase 1)
- CD36 (CD36 molecule (CD36 blood group))
- CPT1B (carnitine palmitoyltransferase 1B)
- MTTP (microsomal triglyceride transfer protein)
- PNLIPRP1 (pancreatic lipase related protein 1)
- LPL (lipoprotein lipase)
- APOA1 (apolipoprotein A1)
- APOA5 (apolipoprotein A5)

Link: http://www.hmdb.ca/metabolites/HMDB55093
